# single-stranded DNA exodeoxyribonuclease activity

Organism: Homo sapiens
Source: Gene Ontology annotations
Aspect: molecular function
Evidence codes: IEA electronic annotation

Catalysis of the sequential cleavage of mononucleotides from a free 5' or 3' terminus of a single-stranded DNA molecule.

Genes annotated directly (1):
- MGME1 (mitochondrial genome maintenance exonuclease 1): enables, IEA

Further genes annotated to more specific terms (8):
EXO5, POLG, TATDN3, EXD2, POLE, ISG20, MEIOB, EXO1

Identifier: GO:0008297
Parent terms: is a DNA exonuclease activity, producing 5'-phosphomonoesters
Child terms with annotated genes: single-stranded DNA 3'-5' DNA exonuclease activity (7); single-stranded DNA 5'-3' DNA exonuclease activity (3)
